Organism: Danio rerio
Source: ZFIN single-gene phenotypes, by affected structure or process
Aspect: zebrafish anatomy

Genes whose perturbation gives this phenotype (4):
- ext2 (exostosin glycosyltransferase 2): (absent) ext2<tw25e/tw25e> ZDB-PUB-001101-7; (absent) ext2<to273b/to273b> ZDB-PUB-001101-7
- lrp4 (low density lipoprotein receptor-related protein 4): (proximal region absent) li1Tg + MO1-lrp4 ZDB-PUB-181018-5
- prdm1a (PR domain containing 1a, with ZNF domain): (increased amount) prdm1a<m805/m805> ZDB-PUB-230422-50; (decreased amount) prdm1a<m805/m805> ZDB-PUB-230422-50
- shha (sonic hedgehog signaling molecule a): (disorganized) shha<tq252/tq252> ZDB-PUB-001101-7

Phenotype: fin fold pectoral fin bud
Fin fold of the pectoral fin bud, resulting from mesenchyme migration into the apical fold.
Identifier: ZFA:0005316
Parent terms: is a anatomical entity; is a multi-tissue structure; part of pectoral fin bud
